Organism: Mus musculus (genes given as human orthologs)
Source: Harmonizome dataset Allen Brain Atlas Adult Mouse Brain Tissue Gene Expression Profiles
Set type: tissue
Association: gene-tissue associations by differential expression of gene across tissues
Measurement: gene expression by in situ hybridization

High expression (1398):
CLTA, GMPPA, ATXN10, GET3, NKAIN1, OR51I1, ARHGAP21, CLEC4M, PAPSS1, PTGES3L, OSBPL6, SPMIP9, NFASC, FLT4, ABCF1, ILRUN, TEX26, THOP1, TSC2, SEMA6D, GHITM, ATP6V0A1, TXNDC9, ZYX, GPR143,
OXLD1, TMED4, ZNF335, MFN2, TAS1R1, ITPRIPL1, TNFSF14, FGF21, PRPF8, FEZ2, SSR2, ZNF260, TANGO2, PCNP, PARP14, CD302, SYNJ2, SMS, PSMC6, RRP12, COL27A1, SDR39U1, ZNF106, RTN2, NFX1,
MAB21L3, GRM8, STEAP3, TSLIG3C, TICRR, STX6, PRRT4, ITGB5, PRICKLE3, PTDSS2, CDH7, CUEDC2, MIP, STK11IP, MRPL45, YTHDF3, LDLRAP1, ESRRG, PAPLN, PTPN23, TMEM59L, MAP1B, LIPH, PIK3R3, ZBTB24,
RTBDN, XPNPEP1, MRPS5, FKBP11, OMA1, PLPP4, EIF3A, UBR7, SLC4A9, EDN3, GLCCI1, AGAP1, PRAM1, PFN2, RIDA, EXOC2, ZFAND2A, CRTAC1, NDUFB10, HS3ST1, NAB1, AQR, BPIFB6, RBM17, CDCP2,
RARS1, ZNF296, OPA1, EMILIN2, DBT, FANK1, TANC1, LETMD1, BAX, UAP1, SNX8, AMER1, CAMTA1, CLK3, NDUFA12, CABP2, IRX2, RASGRF1, S100A14, FLYWCH1, CASP2, GTF3C5, PIN1, BDNF, ARRDC5,
TCIRG1, EIF4E2, OVCH2, SLC7A2, COPE, FGF2, C3orf38, SERPINI2, ZBTB25, CRPPA, DET1, RTN3, ELOF1, CFAP36, PAFAH1B1, CBX4, ZNF800, ARHGAP24, EMC6, CCDC22, TRNP1, WDR46, MPV17L2, SCG3, STC1,
RIOK2, RAF1, CPLX4, TMCC2, TRIM39, TRDN, SLC28A2, ELMO1, KASH5, LIMS1, FAM199X, UPF3B, KCTD15, KAT2B, CASP14, ADAMTS2, PDCD11, COQ10B, NR6A1, PRMT2IP, INA, NEK8, EGLN2, P2RY10, ACSL6,
PGLYRP2, GSDME, UCKL1, TGDS, ACTG2, PPIH, MAFG, CCDC102A, NHP2, WDR27, GLYR1, USP15, CDAN1, SYTL1, SPINDOC, ACRBP, TARS1, PDZK1IP1, CD200R1, ZNF346, CYGB, GCGR, CCL22, PEX14, CTDSPL2,
DTYMK, LRP3, GRINA, KATNBL1, GNAT1, SKP1, NMUR1, EGFL8, TMEM80, GTPBP10, SCP2, MFSD6, ADAM9, ANKRD11, NEK5, MTRES1, PGAP4, NAPB, ARL8A, FLVCR2, MAP3K4, BFAR, KIAA1614, ZNF750, HSD17B7,
TMEM53, CISD2, PTGES3, ABCC12, UBE2V1, RABGEF1, DNAAF11, RABEPK, ENOX2, ADGRG7, PLIN4, RETSAT, TOPBP1, FSTL1, TRAPPC2, TSFM, TATDN1, ADAMTSL3, CDH23, TMUB1, POLR2C, VWA8, SYTL4, NOS2, DUS1L,
LSM10, TIMM10B, HOXB13, TOR1AIP2, GOLGA7B, LRFN3, RNF166, NAT1, MRPL17, GPAT2, PICALM, RBBP8, CHGB, CDC42EP1, CLN6, DLAT, PELO, HOXC8, NDUFB9, VPS37C, C10orf88, FAM76A, IDH2, LAMA1, NUAK1,
VPS37A, PTTG1, CYP11A1, TRMT6, NLRP5, MRPL12, KLF11, GFI1B, CCS, MSH2, ATAD2, ZFP36, DDI2, SOCS5, FGF9, IQSEC1, STIM1, COL14A1, RNASEH2A, PIK3CA, SBNO2, MAP3K9, NDUFB4, SCN1B, TKFC,
MANBAL, LRBA, MON1B, LLPH, PAQR8, DNAJC24, NDUFV3, MYH10, MAP7D2, SOX15, NRG4, SSTR1, IL2RA, AMACR, BACC1, ZNF2, STYXL1, PRELID3B, UBLCP1, ANKRD61, WDR76, TMEM87B, LMO1, FAM162A, NCKAP1,
ATP6V0E2, SHROOM1, ARHGAP4, MAPK6, ADH7, TUBG2, SIAH3, METTL24, SLC26A11, UBQLNL, SMAD2, FABP3, OLFM1, BCS1L, RBM46, SPTLC1, MARCHF1, GLIS1, ST6GALNAC4, HAGHL, ZZEF1, SLC9A7, ALOXE3, RORC, HOXC10,
GLE1, CETN2, ZC3H11D, FPGS, TIRAP, C2orf76, MEPCE, PRR5, METTL14, COX4I1, PUF60, LMNA, HSPA4, DRG1, MMRN2, ZDHHC19, BHLHA15, CTSB, NOP56, PAFAH2, BANK1, COL12A1, XKR6, OR51T1, RGS6,
ZZZ3, CEP41, PPFIA3, TMEM38B, NXNL2, ZNF598, ADAT2, AZIN1, ARG1, KLHL24, GSDMD, BET1, SLC3A2, TNK2, ZNF726, KIF5A, WDR41, FBP1, FLYWCH2, FAABTP, SARNP, NOX4, ABCA7, PLEKHF1, SIAH2,
DUSP19, MIEN1, LARS2, CYP2E1, BRIX1, LAIR1, LUC7L, MCM5, WSCD1, TRAPPC2L, TMEM219, GOLT1B, COX10, GFRA4, TSPYL4, TXNL4A, GLP1R, VARS1, MPND, CELA1, DLX3, SPAG1, NAPRT, PIAS2, WWC1,
SLC33A1, PRDM6, DHRS1, MAPKAP1, CCL21, USP16, TASP1, ATG10, IARS2, KDF1, ETAA1, VWA5B2, SLAMF7, TNK1, GTF2E2, DCP2, EBP, HAUS8, PHF23, CCRL2, SLC38A2, ARHGAP22, GPRC5B, LTB4R, ARHGAP35,
DCAF15, SLC45A3, HSPA4L, ABCF2, AARSD1, ATP5F1D, PPP4C, SLC9A8, ART5, ZC2HC1C, MEP1A, ZCCHC2, USP48, GGT1, CSNK1E, HACL1, TMEM125, SLC27A4, UNG, GLO1, ERCC4, GPN3, FAM89B, RNF121, MATN1,
FAM228A, CMAS, TBX19, IL17RD, ANKRD49, NELFE, GPR152, JADE1, BABAM2, TAS2R1, MARF1, HLTF, CTHRC1, SYT15, ESCO2, ARRDC1, GRIN2D, LATS1, CDK2AP1, NSD2, ISG15, TRIM68, FAM167B, CYP1B1, ACOXL,
BEND5, NHERF2, GSTM4, ZFYVE9, TMEM242, HLA-A, CIC, GDAP2, GINS4, KGD4, SCAMP5, NAB2, MCM2, EFR3A, FGD6, CYTH4, UBE2I, MRPS18B, ATP5PF, PIK3C2G, ATP6V1F, CORO1C, HERC2, GTF3C1, HSD3B2,
SLC30A9, PPP2R5B, SHC3, ZC3HC1, ATP10B, ARHGEF10L, SETD1A, TNRC6A, TAFA3, DCDC2, RGL2, FHIP2A, ALG9, ADI1, MED31, UHRF1, SCOC, SPATA6, TXN2, FBXL4, BBLN, BCL7B, MMP11, DNAJA3, GTF2B,
FSIP2, MRPS21, RGP1, ANXA5, CCR9, CIZ1, CUL4A, HTR3B, SLC25A45, FARS2, CMC2, RIPPLY2, ADAT1, CNGA2, INTS9, DEPP1, AGFG2, TPPP3, EFHD2, DDIT4L, RNASE4, TIGD3, PRICKLE2, THOC2, KIN,
AKAP10, CADPS, MFSD6L, BPGM, PMS1, ZCCHC7, NAA60, ARFGEF1, FCHO2, CLDN6, KLC4, KCNH5, DHRS11, SOCS2, ADORA3, SV2B, CXCL16, FKBP3, CHRM2, POFUT4, PCDHA12, TMIGD1, ALDOA, SELENOO, DHX57,
CATSPERG, MYL2, DNAJB14, GPT, ZMAT5, PCYOX1L, CARHSP1, LPCAT1, BCL2L10, DEPDC1B, MACROD1, TRIP4, ITIH4, ESPL1, ISCA1, KCTD2, BMP15, LIAS, AKAP3, KIAA0513, PCBD2, GTF2F2, DCAF17, CPNE1, ETFDH,
PRRT3, TSPAN17, ASGR2, ASPRV1, TNN, FUCA2, DERA, SLC22A12, MGAT5, TBC1D23, GCLC, PTGR1, RPRD2, EHD1, NSUN5, PARVG, GALK1, RPS6KB1, TNFRSF21, APOBEC3B, N4BP2L1, UNC119, NR2C2AP, RFC3, EIF6,
SPEF1, BCL9L, EPB41L5, CANT1, RASSF2, LOC101929469, RAB8A, DCPH1, LRRC10, LOXL2, TRIM29, G3BP1, POLK, UBE2Q2, DDB2, ALMS1, TMEM143, KRT25, MMP9, CASP8, DDX39B, PPP1R9B, PAK1, ACCS, ATG7,
PNPLA2, MZT2A, TLE2, PLBD1, NTMT1, PROC, SMG9, METAP1D, JCAD, BCO1, COX16, STAMBPL1, ZNF35, IDNK, SOS2, MRPS35, SNAPIN, EXOSC2, NUTF2, ARHGAP17, PSMB1, FIBP, SYCP3, GPR150, C1QTNF5,
TAS2R60, SLC17A2, POU2AF1, EMP3, PTPN14, LIPM, CDKL4, PAK2, TIMM50, ACTG1, MTF1, NAV1, PSCA, DDX27, GTF2A2, CRP, MRPS22, CCDC6, DDRGK1, VAX2, GFPT2, FES, DLL1, BAMBI, NUP133,
LDHC, FGFR1, TNPO3, ILKAP, NFATC2, PAFAH1B2, SMPD2, TMEM161B, VPS11, SAMD3, RPS13, FMO5, GP2, KCNH2, STARD5, CREB3L1, GFUS, SOX21, MSR1, C3AR1, PACS2, LYSMD1, LINGO4, PGM2, TFB1M,
SMPD4, GNB1L, THEM5, SNX11, AP4B1, SLC34A1, MTOR, FASTK, NANP, INTS1, HCK, CD226, EVA1A, NRBP1, DDIAS, HAUS4, FANCC, CD48, SGCG, B3GALT4, CCDC186, PABPC4, SMURF1, SIPA1L2, CPA1,
ARMCX2, CSDC2, YIPF4, FASLG, FAM221A, CARF, NDST4, CALR3, RNMT, TKTL2, RNF152, MKRN1, ADGRG2, GFI1, TOP3B, CDC73, CNN1, ATP5PD, FAIM2, ABHD5, KIF1A, MRPL41, LMBR1L, MAST1, PCGF3,
MME, EIF2B3, LECT2, MAP3K13, SERINC3, TMEM9B, STK31, SERPING1, ATP6V0A4, ARL6IP1, TRIM54, RUSC1, SLC2A6, EDA2R, PROKR2, GGACT, SF3A1, RHOG, FGF1, CCDC93, KAT8, LRAT, TUT1, UPK3B, BAK1,
NUBP1, SALL4, CRX, SLC39A4, MRAP2, MCRS1, OR5I1, TRMT5, AIF1L, COX14, SYT13, SLC29A3, IL20RA, GNGT2, UPK3BL1, NFIL3, MOSPD1, RPS27A, TADA2A, ICAM4, COTL1, CCDC13, MUC6, DHRS3, ADAMDEC1,
VPS53, TBC1D31, SPINT4, EMG1, UFD1, ZMAT2, ATP11B, TPD52L3, SDHAF2, RETREG1, TOB2, HSF2, G2E3, ASPDH, SLC38A7, NFYC, IKBIP, ABCD4, LIPE, CAVIN2, PACSIN2, URGCP, SFT2D2, UNC5A, LY6G6D,
RASSF6, SORCS3, TMA16, NEUROG3, ETHE1, TEX55, LSM4, CDK4, COASY, CHIC2, C8orf33, BECN1, TMPRSS3, DHRS9, ACOT4, NFATC1, CHD4, CSNK2B, GDI2, FAM168B, TNNI3, SYCN, SLC7A6OS, GSTA3, MAPK9,
PRPF19, MBNL3, NEFL, KMT2B, ACSM3, KRT14, NOTCH3, CHD2, RBMX2, MARCHF2, CD209, OCEL1, AVPI1, EIF3B, LITAF, POLE3, FGG, UGT1A3, ANAPC4, TP53RK, TMEM37, DDT, PLET1, MIA2, TTC9,
MCMDC2, ITPKC, SHOC1, CCL19, FFAR3, CYP4F22, TGM1, CAMK2D, EZH1, REN, SH3TC2, TSC22D4, MS4A3, EMILIN3, CFAP68, APBA1, MIB2, METTL6, PUM3, DSG3, TSEN54, ANKRD33, BAIAP2L1, ZWILCH, GFAP,
CREM, XIRP2, SLC15A2, VWA5A, SLC11A2, UBE2F, NELFB, ACTN4, AKAP14, PDHB, CETN3, HIF3A, MFAP2, MAZ, TAF6L, RNF139, ARHGEF2, ARMH1, FBXO32, TRIB3, BHLHA9, SPATA16, MTHFD2, POU2AF2, NAA35,
MBTD1, CDK2, NT5C1B, KLK3, COPS7A, DNAJC17, PLIN5, SART3, NEU2, EFL1, CMTM3, YIPF7, CD74, MTMR10, TRMT10C, EAF2, GDAP1L1, ASB12, DEPTOR, PCDHB14, ATP10A, GIT1, SLC20A1, HAPLN4, EFHD1,
MEDAG, SLC35G6, DHDH, QPCT, TNFRSF17, OXR1, CYP24A1, ASPN, GADL1, ZNF24, SLC51A, SDC4, FRMD5, TMBIM4, CFAP221, RAB19, NOTUM, NEMP2, RNF24, NGDN, CHCHD10, SLC25A42, TMEM266, IDH3B, GMDS,
HGSNAT, TBX2, ARHGEF18, QPRT, AKR1B10, NSUN2, GRIN3B, KYAT1, EMC9, AKAP7, LAS1L, ZDHHC13, MPO, ITFG1, PLCZ1, SLC23A2, TMLHE, YES1, SYNE4, SLAMF9, WASHC5, C19orf81, TSTD2, MAGT1, GPR84,
CDK14, NDUFAB1, ACER2, MRGPRX1, KCNC4, KCNQ4, SYTL3, OR56A4, L2HGDH, DCBLD1, CLIP4, APOC4, C2, NARS1, ABHD11, CMKLR2, MTCL1, CCDC121, GSS, PIP4P1, MFSD2A, EIF2S3, MTRR, KCNH6, ELOVL3,
SPOCK1, LSM2, NIPSNAP3A, MBOAT1, PPEF2, EFCC1, BPIFA2, ATPSCKMT, MAGEH1, CHIA, SLC25A23, ADGRG3, CDYL2, MCEE, CREB3L3, CRYZ, FAM178B, PSMD1, TREML1, DNAJC21, PHLDA1, PRCC, C19orf53, TCL1A, MS4A6A,
TIMM9, OAS1, SURF2, MUC13, CCN4, P3H4, XXYLT1, NFKBIE, PABPC5, TCIM, RFC4, IDH3G, FLNB, GLTP, PTPN20, NOL3, TUSC2, DDIT4, OR6K2, BCKDK, SPTY2D1, SLC4A1, SFN, CDKAL1, CYP1A2,
ARL5A, CGAS, CPXM2, GPR142, LAPTM4A, SIRT5, SLC30A4, GLS, MMP27, IPO11, PARP9, RHOD, STRC, RPS6KA6, TEDC1, VCL, IL23A, EXOSC7, FOXR2, PWWP2B, RALB, FBXO2, CCNK, GNRH1, DNAJB8,
MED14, SCAMP4, TMCC3, ZMPSTE24, RCBTB2, HAPLN1, BUD13, TMCO4, CDK15, AAMP, PELI2, MSANTD3, PTGER2, RASSF8, FASTKD4, CRIPTO, PLSCR1, METTL22, GNMT, PLPP2, CD1D, PARP3, INPP5F, POLD2, CD86,
SCYL1, ARMH4, BEST2, ADAP1, ZNF263, MASP2, SLC6A12, TCAF2, RPA3, SHC4, MDK, HECTD1, POLR2B, XRCC4, AOX1, C12orf71, EIF2B4, TXNRD2, ETV6, RRP36, DBP, TMEM253, MPDZ, SOWAHB, PSEN2,
ZNG1A, MB21D2, NOC2L, CD109, GLTPD2, PCGF6, PRM3, EXOSC3, GFM2, IFT43, S100A16, CTF1, ECHS1, ZC3H12D, TMEM79, HLA-DQA1, RPAP1, METRNL, TUBE1, PSMB8, ZNF511, GABRP, ANLN, MYL9, AP3S1,
PYGL, CCDC191, ABCC2, RPL18A, CFAP263, ASPNAT, TXNDC11, RAB17, ARHGEF1, ZNF385A, NDUFS4, AK4, HSD17B2, RRAS, SPIC, TCF19, AADAT, IL1R2, SSU72, TMEM63A, CREBBP, EFCAB11, ADAMTSL5, STXBP1, VILL,
DNAJA2, SLC6A17, SDC3, TMEM140, BTN1A1, FRMD8, CAPN1, MFAP5, ALLC, MMP13, SELENOV, HIP1, LRSAM1, TMEM147, ADSS1, GPS2, NIT2, PHTF2, STMN4, TMEM65, SEMA7A, STEAP4, MELTF, ERCC6L2, SMIM19,
UBE2T, COL5A2, ACADS, HOXD9, KLK5, LMO2, HGFAC, LAMTOR4, GAS1, EBNA1BP2, ITIH5, NEUROG1, DGKI, IL11RA, CASTOR1, RIOK1, LEFTY2, UFSP2, MPLKIP, VPS26B, SNAP91, LYSMD2, IGF2BP1, INSL5, LRIT1,
MYO1C, CKM, RBPMS2, ZNF48, ZNF804B, TTC24, APPBP2, DPM3, CCAR1, GJB4, ALDH1L2, GPN2, NATD1, GLUD1, UBA7, CCNB2, FNDC4, EIF2AK3, PAICS, SMG5, SLC16A1, SYPL1, PSMD11, CPVL, THBD,
UPK1B, RAP1GDS1, USP1, TMEM151B, SLC36A4, TOP1, LAP3, NSD3, GFOD1, ITSN1, RPTOR, ZFTRAF1, CLEC4A, ZNF775, PTPN22, KCNJ8, GCNT1, PLA2G2C, XRCC2, GSTM3, TBC1D10B, DNAJC8, C3, CHCHD2, ZNF217,
OSBPL10, PLA2G15, TIMM13, TTC23L, ADH1C, LCMT1, MINAR1, KCNRG, BMP8A, SLC10A3, PNPO, SNPH, TAF13, SYAP1, MRPS23, TLCD4, ST8SIA1, POLA1, ITGA3, PDGFRL, DTNBP1, ERICH1, DMTF1, ANTXR2, ITFG2,
SPP1, RIN2, UXT, VRK2, CCR10, HSD17B13, BSPRY, RBM12, SUN2, DPPA4, IREB2, CMTM2, CORO1B, YEATS2, NHSL1, FAM162B, DCAF6, TBC1D24, RNF182, NAA15, PKP1, DVL1, PIK3R4

Low expression (222):
HPS1, PRDM14, HPCAL4, MRO, MPP7, TOLLIP, PTPRA, DYDC2, ADAM32, PCDHGB5, OPRK1, NTN3, SS18, ZNF585A, BRCC3, FLRT3, GALNT14, MARVELD1, POU5F2, AJAP1, FUT9, FOXC1, CPNE7, ID1, SSUH2,
SREK1, CCDC47, MTCH1, VANGL1, AHCYL1, IFT88, CA11, CDC16, REG1B, SSMEM1, FKBP5, ST13, C8orf76, RGN, F13A1, AMN1, CLSTN2, TWIST2, RPRM, PEA15, PIP4K2C, NAXE, DNAH1, MGAT2, ADCY5,
FAM167A, FGF13, DIP2A, SHOX2, LYPD1, BRD2, GREM2, DUS4L, LAMC2, PPP1R3D, SARAF, RNF215, PCDHGA3, SLC1A2, SLC36A2, ARGLU1, BPNT1, IDH3A, ANKS1B, SH3RF1, CDK5RAP1, SH2D7, ABCC4, L3MBTL3, COG7,
TRIM14, SH3PXD2B, USP46, OR2T6, DNTTIP1, CHCHD4, STRA13, CLK4, CCNY, SERBP1, TJP1, CHST11, CDC6, FAF2, PRPSAP1, PCDHGC4, CPSF6, PABPC1, PSME1, NALF1, AMELY, GRIA1, KMT2C, SPEN, NLN,
PCMTD2, GABRG3, CAMK1, GDPD1, ZNF664, GIGYF1, KIAA0319, GABBR1, COA5, ARL13A, DAPK1, TLE4, MED10, S100PBP, DDX6, SLC25A26, DLG4, PIGM, GALNT15, MRTFB, INS, NKPD1, MSRB3, CLMN, QPCTL,
FLVCR1, EPHA6, TBX4, MRTFA, WNT16, ANKRD39, ASTN1, HNRNPC, CSDE1, DENND4C, CDCA8, ANKRD46, BORCS6, DAGLA, HBEGF, KMT2A, SLC35F3, SHANK2, AP3D1, ING5, SPG21, NFKBIL1, NEUROG2, VPS37D, RAB3C,
HYOU1, PALM2AKAP2, FXYD7, WDR43, SLITRK1, VASH1, RBM7, TMEM91, ZDHHC16, C12orf57, SLC16A13, PBX2, DPY19L3, RIMS3, TM2D2, CCER1, NRG3, PCDHGB6, FGGY, SNCB, SDHB, SELENON, ADAP2, FSTL4, TCERG1,
OPHN1, FCGR1A, CENPP, SUSD4, SH2B1, NEDD1, KLF6, RAB3D, PHAX, TADA3, SYT16, ZNF641, SHISA6, RNF214, NWD1, TMEM68, RPS8, RER1, JADE3, SYNPO2L, ADARB2, TRIM11, SPOP, AUTS2, GPR162,
FXYD6, WIPF2, MMD, ADAMTS20, GNL3L, ANKRD34A, VPS36, ANKS4B, LIMD2, TUBGCP4, GAB2, ASIC2, ERBIN, C1QTNF9B, ZNF865, EFHC1, COQ9, SEMA5A, DNM1, KHDRBS2, RBPMS, AP3M2

Gene list: superficial stratum of r4BI
